ZNF268 (zinc finger protein 268)
Homo sapiens, ChEA3 tissue library, innate immunity

Content: genes co-expressed with the factor in samples of this tissue

Co-expressed genes (300):
RP11-38O23.4, HNRNPA1P54, AFG2A, MAB21L3, RP11-229P13.2, EXPH5, DCD, PLAG1, GEMIN6, PGM5P2, SAG, SPATA17, AC006509.7, ZNF527, SIX3, ZNF280B, NMD3, SCYL3, NAALADL2, SLC13A5, ZC3H8, SLC24A2, ZBTB25, CHST6, CPEB1,
CRPPA, RP11-324H7.1, CYP3A5, ASB3, SPINK9, SPP2, FAM107A, RIC8B, MGA, RP11-93O17.2, SRGAP1, CTD-2062F14.2, WDR43, AC004386.4, PGBD4, NEUROD1, ZNF26, CDH19, TBC1D8B, RPS6KA5, ARID5B, SLC35A3, PCDHB1, EYA1, OR9Q1,
CHST12, ZBTB8B, ANKS1B, ERBB3, FANCD2, COL8A1, RP11-24B13.2, ARHGEF26, RAD54L2, EEF1A1P31, DPP6, RP5-994D16.11, REXO1L1P, BTBD9, NPFFR1, AC073065.3, HEPACAM, GJD2, GDPGP1, ZNF546, RBM22P2, SHISA2, PLD5, SKINT1L, SLC3A1,
ETFBKMT, CEP41, GSTO2, RNF152, RP5-928E24.4, PLA2R1, PRRT2, MCF2L2, RPS3AP46, SHOX, OSBPL6, Z97634.3, RP11-354K4.1, CA5A, SCRG1, CLDN11, GSDMB, FRK, FGF8, RIMS2, SENP5, ZBTB8A, ZNF397, TTLL5, RP11-350O14.18,
DEPDC4, CNDP1, GOLGA6L2, ZNF835, CIBAR1P2, ZNF462, MARVELD3, NEK5, PCDHA5, MARCKSL1P2, AC008565.1, SULT1B1, MYLK3, KCNJ6, PPIAL4G, AC156455.2, SLC30A7, SHH, GCNT3, SLC4A1, H2BC26, ZNF70, GRAMD4P3, ANK3, RP11-111M22.2,
ATAD3C, FAM221A, ZNF426, GPLD1, CCBE1, CCNI2, LETM1, GOLGA6L22, ZNF829, ADAMTSL3, PRKAR2A, ZNF688, TOGARAM2, CDIN1, MS4A2, GUSBP3, HOXB13, TMTC3, TMEM212, MRPS23, MGAT4C, COG8, FBXL17, HLA-V, LIPH,
KB-1980E6.2, METTL8, ALG14, CFAP74, INPP5F, UBXN6, SCN2B, CNOT7, H4C15, KAT7, SLC4A5, RASEF, DIP2C-AS1, ZNF891, CFAP54, PDZD8, LMOD3, KLRD1, FBXL18, RP11-628J14.1, PDE10A, WDR31, MIX23, MARVELD2, HERC4,
POTEC, TRIM72, TRIML2, SLC9A4, MECOM, ADAM32, SYT14, IRAK1BP1, KSR2, RP11-484L7.1, CMB9-22P13.1, BMPR1B, RNFT2, MC2R, MROH7, PTPN14, RHD, FAM228B, RNF215, METTL21A, RP11-358L22.2, ANXA8L1, MOGAT3, COMP, CCDC122,
MANSC1, DNAL1, RIT1, USP8, MIA2, RP11-307A17.2, CDC27P1, SLX4IP, RP11-814E24.1, COL28A1, AC008914.1, NAV3, NHSL1, HERC2P8, MINAR2, RP11-578F21.4, SMAD2, TMPRSS4, AC109486.1, HERC2P5, TMEM144, PIGR, PKD1L2, RP11-503N18.5, AL023875.1,
TTC19, LIX1, ZNF285, CTD-2521M24.4, PPM1K, RP11-629F19.1, PRSS27, KCNE4, CACNA1D, SPIRE2, CFAP69, WDPCP, NOPCHAP1, SRRM4, EFCAB11, PIWIL3, ZNF442, GABBR2, SLC60A2P1, AC009060.1, TRIM73, U2AF1L4, ZNF765, PLPP2, PKP2,
SLC26A4, TMEM45A, LCTL, MMS22L, CFAP92, TFAP4, TCF23, HAS2, SLC35G5, WFDC1, IGSF9, FSIP2, GNAI3, FLRT2, KLHL30, TRIM59, KLK2, FBXO15, TCF21, CYP4F8, AGBL4, CNKSR3, ZDHHC15, FGF13, YIPF4,
CLDN4, CCDC169, HTN1, ABCC9, KLB, AC008132.13, NANOG, ONECUT3, DNASE1, C2CD3, C4orf36, ZNHIT1, TRMT9B, STXBP3, KPNA5, NAP1L6P, PDZD7, FAM241A, CACNA1A, RP11-290O12.1, WDR93, ZNF66, GANC, MIPOL1, LCLAT1
